microRNA set: positive regulation of interleukin-6 production (GO:0032755)
Species: Gallus gallus
Database: miEAA, GO Annotations indirect mature

microRNAs (1):
gga-miR-2131-5p
